# MYO5C

Organism: Homo sapiens
Source: Harmonizome dataset Pathway Commons Protein-Protein Interactions
Set type: interacting protein
Association: protein-protein associations from low-throughput or high-throughput protein-protein interaction data
Measurement: association by data aggregation

myosin VC.  (NCBI Entrez Gene Database, 55930)

Genes (255):
AASS ABCB7 ACOT8 ACTL6A AKAP8 AKAP8L ALDH18A1 ALDH1B1 ANP32A ANP32B ARF4 ARHGEF2 ARL1 ASS1 ATP1A1 ATP2A2 ATP5F1C ATP5MF BCR C1QBP CCN1 CCT2 CCT3 CCT4 CCT5
CCT6A CCT8 CDK1 CEPT1 CGGBP1 CHD4 CHTF18 COPG1 COPG2 CSE1L DDX1 DDX20 DDX3X DDX52 DHX15 DIMT1 DNAJA2 DNAJA3 DNAJB6 DPM1 DYNC1H1 EEF1A1 EEF1A1P5 EEF1A2 EEF1G
EFTUD2 EIF3E EIF3I EIF4A1 EIF4ENIF1 ELAVL1 ELP1 EP400 ERCC3 ETFA FANCD2 FBL FBXW7 FBXW8 GANAB GCDH GCN1 GTF2I GTF3C1 GTF3C2 GTF3C3 GTF3C4 H2BC13 H3-3A H3-4
H3-5 H3C15 H3C2 H4C6 HACL2 HADHB HASPIN HDAC1 HDAC2 HELLS HIGD1A HNRNPA0 HNRNPF HNRNPK HNRNPL HNRNPU HSPB1 HSPD1 HSPH1 HUWE1 IDH3A IDH3B IDH3G IGF2BP1 IGF2BP2
IKBKG IPO13 IPO4 IPO7 IPO9 IQGAP2 IQGAP3 IRAK1 IRS4 KLHL7 KPNA1 KPNA2 KPNA4 KPNA5 KPNA6 KPNB1 LMNA LONP1 LRPPRC MAPKAP1 MARS1 MAX MCM7 MMS19 MOGS
MRPS22 MRPS34 MSH2 MSH3 MSH6 MYBBP1A MYC MYO5A MYO9A MYO9B NDUFA5 NDUFA8 NDUFS1 NDUFS2 NDUFS3 NEK9 NONO NOP56 NUCLEOLIN NUP133 NUP153 OAT P4HA1 PAN2 PCBP1
PELO PLK1 PLOD3 POLD1 POLE POLR2A POLR2B POM121 POT1 PPAN PPP1CA PPP6C PPT1 PRKDC PRPF6 PSMA1 PSMA2 PSMA3 PSMA4 PSMA5 PSMA7 PSMB1 PSMB3 PSMB4 PSMB5
PSMC1 PSMC2 PSMC3 PSMC4 PSMC6 PSMD2 PSMD3 PSMD4 PSME4 PTGES2 PTPN14 RAB8A RAF1 RANBP2 RFC2 RFC3 RFC5 RNGTT RNH1 RPN1 RPN2 RPP30 RPS27 RPS27L RUVBL1
RUVBL2 SARS1 SEC61A1 SHOC2 SKP1 SLC25A1 SLC25A11 SLC25A12 SLC25A13 SLC25A3 SLIT2 SMARCA4 SMARCA5 SMARCC1 SMARCC2 SMARCE1 SMC2 SMC4 SNRNP200 SPOP SPTLC1 SQOR SQSTM1 SSR4 SUCLG1
TCP1 TMPO TOP1 TOP2A TRIM28 TRMT1L TRRAP TTC27 TUBA1C TUBA4A TUBB TUBG1 TUBGCP2 U2SURP UBC UBE3C UBR2 USP9X WDR77 XPO1 XPO5 XPOT XRCC5 XRCC6 XRN1
YWHAB YWHAE YWHAQ ZNF121 ZNF281

Link: http://www.ncbi.nlm.nih.gov/gene/55930
